positive regulation of astrocyte differentiation
Gallus gallus, Gene Ontology annotations

Any process that activates or increases the frequency, rate or extent of astrocyte differentiation.

Identifier: GO:0048711
Synonyms: up regulation of astrocyte differentiation; up-regulation of astrocyte differentiation; upregulation of astrocyte differentiation
Parent terms: is a positive regulation of glial cell differentiation; is a regulation of astrocyte differentiation
Regulates: positively regulates astrocyte differentiation
Aspect: biological process
Evidence codes: IEA electronic annotation

Genes annotated directly: involved in, IEA (4):
HES1, BIN1, CLCF1, NOTCH1
